Gene list: Glycine (HMDB00123)
Organism: Homo sapiens
Source: Enrichr library HMDB Metabolites
Set type: enzymes and proteins linked to a metabolite
Resource: http://www.hmdb.ca/downloads

Genes (30):
- AGXT (alanine--glyoxylate aminotransferase)
- AGXT2 (alanine--glyoxylate aminotransferase 2)
- ALAS1 (5'-aminolevulinate synthase 1)
- ALAS2 (5'-aminolevulinate synthase 2)
- ANPEP (alanyl aminopeptidase, membrane)
- BAAT (bile acid-CoA:amino acid N-acyltransferase)
- DAO (D-amino acid oxidase)
- GARS1 (glycyl-tRNA synthetase 1)
- GART (phosphoribosylglycinamide formyltransferase, phosphoribosylglycinamide synthetase, phosphoribosylaminoimidazole synthetase)
- GATM (glycine amidinotransferase)
- GCAT (glycine C-acetyltransferase)
- GCSH (glycine cleavage system protein H)
- GLDC (glycine decarboxylase)
- GLRA1 (glycine receptor alpha 1)
- GLRA2 (glycine receptor alpha 2)
- GLRA3 (glycine receptor alpha 3)
- GLRB (glycine receptor beta)
- GLYAT (glycine-N-acyltransferase)
- GLYATL1 (glycine-N-acyltransferase like 1)
- GLYATL2 (glycine-N-acyltransferase like 2)
- GNMT (glycine N-methyltransferase)
- GPR18 (G protein-coupled receptor 18)
- GSS (glutathione synthetase)
- LAP3 (leucine aminopeptidase 3)
- PIPOX (pipecolic acid and sarcosine oxidase)
- SARDH (sarcosine dehydrogenase)
- SHMT1 (serine hydroxymethyltransferase 1)
- SHMT2 (serine hydroxymethyltransferase 2)
- SLC6A5 (solute carrier family 6 member 5)
- SLC6A9 (solute carrier family 6 member 9)
